# ERN1

Organism: Homo sapiens
Source: Harmonizome dataset Pathway Commons Protein-Protein Interactions
Set type: interacting protein
Association: protein-protein associations from low-throughput or high-throughput protein-protein interaction data
Measurement: association by data aggregation

endoplasmic reticulum to nucleus signaling 1. The protein encoded by this gene is the ER to nucleus signalling 1 protein, a human homologue of the yeast Ire1 gene product. This protein possesses intrinsic kinase activity and an endoribonuclease activity and it is important in altering gene expression as a response to endoplasmic reticulum-based stress signals. [provided by RefSeq, Jul 2008] (NCBI Entrez Gene Database, 2081)

Genes (23):
- UBC (ubiquitin C)
- RNF13 (ring finger protein 13)
- MAP3K5 (mitogen-activated protein kinase kinase kinase 5)
- SEL1L (SEL1L adaptor subunit of SYVN1 ubiquitin ligase)
- UBA52 (ubiquitin A-52 residue ribosomal protein fusion product 1)
- USP14 (ubiquitin specific peptidase 14)
- HSPA1B (heat shock protein family A (Hsp70) member 1B)
- DERL3 (derlin 3)
- BAX (BCL2 associated X, apoptosis regulator)
- PSEN1 (presenilin 1)
- SYVN1 (synoviolin 1)
- HSP90AA1 (heat shock protein 90 alpha family class A member 1)
- BAK1 (BCL2 antagonist/killer 1)
- PSEN2 (presenilin 2)
- TRAF6 (TNF receptor associated factor 6)
- TAOK3 (TAO kinase 3)
- TNFRSF1A (TNF receptor superfamily member 1A)
- TRAF2 (TNF receptor associated factor 2)
- HSPA5 (heat shock protein family A (Hsp70) member 5)
- SRPK2 (SRSF protein kinase 2)
- COPS5 (COP9 signalosome subunit 5)
- DERL1 (derlin 1)
- AGFG1 (ArfGAP with FG repeats 1)

Link: http://www.ncbi.nlm.nih.gov/gene/2081
